Organism: Homo sapiens
Source: DrugCentral

Targets (8):
- GABRA1 (gamma-aminobutyric acid type A receptor subunit alpha1): pKi 7.3; ion channel
- GABRA2 (gamma-aminobutyric acid type A receptor subunit alpha2): positive allosteric modulator; mechanism of action; pKi 6.94; ion channel
- GABRA3 (gamma-aminobutyric acid type A receptor subunit alpha3): pKi 6.79; ion channel
- GABRA4 (gamma-aminobutyric acid type A receptor subunit alpha4): positive allosteric modulator; mechanism of action; pKi 6.99; ion channel
- GABRA5 (gamma-aminobutyric acid type A receptor subunit alpha5): positive allosteric modulator; mechanism of action; ion channel
- GABRB2 (gamma-aminobutyric acid type A receptor subunit beta2): positive allosteric modulator; mechanism of action; ion channel
- GABRG2 (gamma-aminobutyric acid type A receptor subunit gamma2): positive allosteric modulator; mechanism of action; ion channel
- GABRG3 (gamma-aminobutyric acid type A receptor subunit gamma3): positive allosteric modulator; mechanism of action; ion channel

Compound: eszopiclone
